# Right Ventricular Outflow Obstruction

Organism: Homo sapiens
Source: Rat Genome Database disease ontology annotations
Evidence codes: IAGP association of genotype and phenotype

Occlusion of the outflow tract in the RIGHT VENTRICLE of the heart.

Genes annotated directly (1):
- TBX2 (T-box transcription factor 2): IAGP PMID:30525309 | susceptibility, IAGP PMID:30262811

Identifier: DOID:9007182
Synonyms: Dynamic Right Ventricular Outflow Tract Obstruction; Dynamic RVOT Obstruction; Right Ventricular Outflow Tract Obstruction; RVOT Obstruction
Parent terms: is a Ventricular Outflow Obstruction
